reproductive system development variant WBPhenotype:0000624
Caenorhabditis elegans, WormEnrichr library Phenotypes WormBase 2018

Set type: genes associated with a phenotype

Genes (11):
- fat-5 (Delta(9)-fatty-acid desaturase fat-5)
- epi-1 (Laminin-like protein epi-1)
- ceh-20 (Homeobox protein ceh-20)
- fat-6 (Delta(9)-fatty-acid desaturase fat-6)
- par-3 (PDZ domain-containing protein;Partitioning defective protein 3)
- spg-7 (AFG3-like protein spg-7)
- rle-1 (Regulation of longevity by E3 ubiquitin-protein ligase)
- lin-39 (Homeobox protein lin-39)
- elac-2 (Zinc phosphodiesterase ELAC protein 2 homolog;ribonuclease Z)
- him-1 (Structural maintenance of chromosomes protein 1)
- elo-2 (Long chain fatty acid elongase 2)
